Organism: Drosophila melanogaster
Source: Alliance of Genome Resources curated wild-type expression

Genes expressed here (1):
- Ptx1 (Ptx1): (embryonic stage 16, in situ reporter) PMID:9431811

Further genes annotated to more specific terms (1):
FoxL1

Structure: larval thoracic ventral intersegmental muscle cell
Any muscle cell (FBbt:00005074) that is part of some larval thoracic ventral intersegmental muscle (FBbt:00058346).
Identifier: FBbt:00000515
Parent terms: is a prothoracic intersegmental muscle cell; part of larval thoracic ventral intersegmental muscle
Child terms with annotated genes: muscle cell of larval prothoracic ventral intersegmental muscle 3 (1); muscle cell of larval thoracic ventral intersegmental muscle 5 (1)
